Organism: Homo sapiens
Source: miEAA, NPInter mature

microRNAs (8):
hsa-miR-1297, hsa-miR-183-3p, hsa-miR-217-5p, hsa-miR-26a-2-3p, hsa-miR-26b-3p, hsa-miR-371a-3p, hsa-miR-4465, hsa-miR-6807-3p

microRNA set: RC3H2
